# PC(20:4(8Z,11Z,14Z,17Z)/24:0)

Organism: Homo sapiens
Source: Harmonizome dataset HMDB Metabolites of Enzymes
Set type: metabolite
Association: protein-metabolite associations by manual literature curation
Measurement: association by literature curation

Genes (77):
- ATP11C (ATPase phospholipid transporting 11C (ATP11C blood group))
- PLA2G5 (phospholipase A2 group V)
- ATP9A (ATPase phospholipid transporting 9A)
- PLA2G12B (phospholipase A2 group XIIB)
- PLA2G4F (phospholipase A2 group IVF)
- PLA2G2C (phospholipase A2 group IIC)
- PLB1 (phospholipase B1)
- PNPLA6 (patatin like domain 6, lysophospholipase)
- PLTP (phospholipid transfer protein)
- PITPNA (phosphatidylinositol transfer protein alpha)
- PITPNM1 (phosphatidylinositol transfer protein membrane associated 1)
- PLA2G2F (phospholipase A2 group IIF)
- LYPLA1 (lysophospholipase 1)
- ARFGAP1 (ARF GTPase activating protein 1)
- ATP8A2 (ATPase phospholipid transporting 8A2)
- PLA2G1B (phospholipase A2 group IB)
- PLA2G4D (phospholipase A2 group IVD)
- PITPNM3 (PITPNM family member 3)
- PLA2G4E (phospholipase A2 group IVE)
- CHKA (choline kinase alpha)
- BDH1 (3-hydroxybutyrate dehydrogenase 1)
- ATP8B3 (ATPase phospholipid transporting 8B3)
- PLA2G2A (phospholipase A2 group IIA)
- PLD2 (phospholipase D2)
- PLSCR1 (phospholipid scramblase 1)
- LPCAT2 (lysophosphatidylcholine acyltransferase 2)
- PITPNB (phosphatidylinositol transfer protein beta)
- CHPT1 (choline phosphotransferase 1)
- LPCAT3 (lysophosphatidylcholine acyltransferase 3)
- PLA2G10 (phospholipase A2 group X)
- PTDSS1 (phosphatidylserine synthase 1)
- SGMS1 (sphingomyelin synthase 1)
- ATP8B2 (ATPase phospholipid transporting 8B2)
- PLA2G2E (phospholipase A2 group IIE)
- PLD1 (phospholipase D1)
- PLA2G12A (phospholipase A2 group XIIA)
- ATP11B (ATPase phospholipid transporting 11B (putative))
- PLA2G4C (phospholipase A2 group IVC)
- PCYT1A (phosphate cytidylyltransferase 1A, choline)
- ATP8A1 (ATPase phospholipid transporting 8A1)
- PLA2G6 (phospholipase A2 group VI)
- SGMS2 (sphingomyelin synthase 2)
- PLD4 (phospholipase D family member 4)
- ATP8B1 (ATPase phospholipid transporting 8B1)
- ATP10B (ATPase phospholipid transporting 10B (putative))
- MOGAT2 (monoacylglycerol O-acyltransferase 2)
- PEBP4 (phosphatidylethanolamine binding protein 4)
- ATP8B4 (ATPase phospholipid transporting 8B4 (putative))
- APOA5 (apolipoprotein A5)
- ATP10D (ATPase phospholipid transporting 10D (putative))
- ABCB4 (ATP binding cassette subfamily B member 4)
- PEMT (phosphatidylethanolamine N-methyltransferase)
- PLSCR4 (phospholipid scramblase 4)
- PLA2G4B (phospholipase A2 group IVB)
- LPCAT1 (lysophosphatidylcholine acyltransferase 1)
- LCAT (lecithin-cholesterol acyltransferase)
- PLA2G15 (phospholipase A2 group XV)
- PLA2G3 (phospholipase A2 group III)
- PITPNM2 (phosphatidylinositol transfer protein membrane associated 2)
- PLCD3 (phospholipase C delta 3)
- PLA2G2D (phospholipase A2 group IID)
- PCTP (phosphatidylcholine transfer protein)
- LYPLA2 (lysophospholipase 2)
- PCYT1B (phosphate cytidylyltransferase 1B, choline)
- PLA2G4A (phospholipase A2 group IVA)
- CLC (Charcot-Leyden crystal galectin)
- PLD3 (phospholipase D family member 3)
- LRAT (lecithin retinol acyltransferase)
- PLD6 (phospholipase D family member 6)
- PEBP1 (phosphatidylethanolamine binding protein 1)
- PLSCR2 (phospholipid scramblase 2)
- ATP11A (ATPase phospholipid transporting 11A)
- ATP10A (ATPase phospholipid transporting 10A (putative))
- PLSCR5 (phospholipid scramblase family member 5)
- PLSCR3 (phospholipid scramblase 3)
- CEPT1 (choline/ethanolamine phosphotransferase 1)
- SCGB1A1 (secretoglobin family 1A member 1)

Link: http://www.hmdb.ca/metabolites/HMDB08486
